# GO0015057 thrombin receptor activity

Organism: Mus musculus
Source: miEAA, miRWalk GO mature

microRNAs (2):
- mmu-miR-362-5p
- mmu-miR-223-3p
